regulation of glucose metabolic process
Xenopus tropicalis, Gene Ontology annotations

Any process that modulates the rate, frequency or extent of glucose metabolism. Glucose metabolic processes are the chemical reactions and pathways involving glucose, the aldohexose gluco-hexose.

Identifier: GO:0010906
Synonyms: regulation of glucose metabolism
Parent terms: is a regulation of carbohydrate metabolic process; is a regulation of small molecule metabolic process
Regulates: regulates glucose metabolic process
Child terms with annotated genes: regulation of gluconeogenesis (12); positive regulation of glucose metabolic process (8)
Aspect: biological process
Evidence codes: IBA biological aspect of ancestor

Genes annotated directly: involved in, IBA (4):
pdk3, bckdk, pdk1, pdk4

Further genes annotated to more specific terms (14):
akr1a1 c1qtnf12 ctdspl2 foxo1 gcg gid4 gnmt LOC105945990 LOC105947407 prkag1 prkag2 prkag3 tcf7l2 tmem240
